MP_ABNORMAL_URINE_ORGANIC_ANION_LEVEL
Mus musculus, MSigDB 2026.2.Mm, Mammalian Phenotype Ontology

any change in the amount of organic anions in the urine

Exact source: MP:0006272

Members (10):
- Abcc4 (ATP-binding cassette, sub-family C member 4)
- Slc4a5 (solute carrier family 4, sodium bicarbonate cotransporter, member 5)
- Slc22a8 (solute carrier family 22 (organic anion transporter), member 8)
- Nos1 (nitric oxide synthase 1, neuronal)
- Agxt (alanine-glyoxylate aminotransferase)
- Grhpr (glyoxylate reductase/hydroxypyruvate reductase)
- Scnn1g (sodium channel, nonvoltage-gated 1 gamma)
- Prodh2 (proline dehydrogenase (oxidase) 2)
- Umod (uromodulin)
- Slc22a6 (solute carrier family 22 (organic anion transporter), member 6)
